# genitourinary

Organism: Homo sapiens
Source: Harmonizome dataset GeneRIF Biological Term Annotations
Set type: biological term
Association: gene-biological term associations from literature-supported statements describing functions of genes
Measurement: association by literature curation

Genes (13):
- ALK (ALK receptor tyrosine kinase)
- CA9 (carbonic anhydrase 9)
- CAMP (cathelicidin antimicrobial peptide)
- EPCAM (epithelial cell adhesion molecule)
- FSHR (follicle stimulating hormone receptor)
- HSP90AA1 (heat shock protein 90 alpha family class A member 1)
- LTBP4 (latent transforming growth factor beta binding protein 4)
- PROM2 (prominin 2)
- TBXT (T-box transcription factor T)
- TGFB1 (transforming growth factor beta 1)
- TNFSF10 (TNF superfamily member 10)
- VAMP7 (vesicle associated membrane protein 7)
- WT1 (WT1 transcription factor)
